Secondary decidua zone, Blastoid
Mus musculus, singleCellBase

Papers: Self-Organization of Mouse Stem Cells into an Extended Potential Blastoid
Tissue: Blastoid

Markers, PMID 31846649 (1):
- Mki67 (antigen identified by monoclonal antibody Ki 67)
